# protein deglycase activity

Organism: Macaca mulatta
Source: Gene Ontology annotations
Aspect: molecular function
Evidence codes: IEA electronic annotation

Catalysis of the removal of a sugar or dicarbonyl from a glycated L-arginine, L-lysine or L-cysteine residue within proteins that have been attacked and modified by glyoxal or 2-oxopropanal.

Genes annotated directly (1):
- PARK7 (Parkinsonism associated deglycase): enables, IEA

Identifier: GO:0036524
Synonyms: glyoxylase III
Parent terms: is a hydrolase activity, acting on carbon-nitrogen (but not peptide) bonds, in linear amides; is a catalytic activity, acting on a protein
